# TBX19 (T-box transcription factor 19)

Organism: Homo sapiens
Source: ChEA3 tissue library, adipose
Content: genes co-expressed with the factor in samples of this tissue

Co-expressed genes (300):
NTN5, TMEM50A, TIMP2, ACVR1, PABPC1P7, AC093162.5, CD99, GLT8D1, STX2, TRAM1, FAM3C, HOXC4, CBLN3, UBTD2, CPNE1, CMTM3, PIAS3, ZDHHC7, C1S, FKBP9, TMEM267, HOXC6, MTMR11, PRR16, CXorf65,
SPMIP4, CLIP3, LAMP1, SLC35B3, VSTM5, KDELR2, TMEM43, GNB1, PLBD2, PHETA2, SLC23A3, GNRH1, LAPTM4A, JDP2, TSPYL4, FBLN5, PRTFDC1, ZNF815P, RP11-529A4.7, SLC16A5, PALLD, HDAC7, UBE2J1, RPS6KA2, STING1,
RECK, FXYD5, PKD2, TRAM1L1, SH3BGRL, ATP6AP2, RAC1, ATF6B, CHMP4B, NFYB, ARL6IP6, GNL1, CTA-963H5.5, JAZF1, SGSH, RNPEP, CCHCR1, MARVELD1, CAPZB, CTSO, CYB561D1, LDOC1, ERP44, TMEM47, DXO,
LPCAT4, SEC63, DCTD, ADAM33, RP11-115L11.1, CHST14, DCN, FBLN1, HOXC8, IFFO1, DAB2, CSGALNACT2, LOX, GPR107, DSTN, C1R, MXRA7, RP11-1212A22.4, PCNP, MFAP5, NEXN, PDGFRB, CALHM2, TMEM248, UBQLN2,
CNOT8, CALML6, ZDHHC6, PTGFR, VAT1, CNPY4, IL20RB, RP11-927P21.7, HEXB, GNB3, SLC22A15, PCDHGC3, MAP1LC3B, CRYGS, NPR2, GTF2H4, GDI1, HNRNPUL2, OLFML3, PRAF2, PPIC, HESX1, HPX, YY2, TAGLN2,
MYL12A, ECM1, STK38, ITGB5, TCEA1, CTDSP2, UBXN4, THY1, FZD6, KDELR1, RP9P, IL19, RP4-800G7.2, ARL2BP, TXNDC15, FCHSD1, STK36, DIRC1, RPL9P29, GEMIN8, NIPAL2, PGBD1, SLC39A1, DPAGT1, HTRA1,
CCNY, ANO7L1, NLGN2, RHOBTB1, MYO1D, TMEM44, CNTN3, LEPROT, CALM3, VAMP1, LASP1, PRKD1, POFUT2, TTC31, TMEM214, LRRC66, SLC25A43, ZFYVE19, KCTD9, SMARCAL1, PRSS30P, ULBP1, CTSB, GDPD3, AADAT,
RAB13, CTHRC1, APPL2, HOXC10, TMEM109, TMUB2, ARHGAP1, HNRNPA0, OPN3, GUCA1B, GORAB, MARCKS, CCN2, ANXA4, PTGES3, SPIN3, KATNA1, C1RL, RPL29P19, EIF2AK1, CCNL2, C20orf96, GAA, GCNT1, PEA15,
ACSS1, WIPF1, EFEMP2, AC138969.4, PDIA3, PPP1R18, CDK2AP1, RP11-326A19.5, ATIC, SUMO3, HEBP1, ADARB1, TFG, CD63, RAD23B, GAS6, GLS, COL8A1, NFATC4, RFXAP, MXRA8, CNNM4, SLC15A4, TCEAL4, CDK5RAP3,
CTBP2, SELENOF, ELF4, SMNDC1, GBA1, RRAGA, C6orf89, MRFAP1, CTD-2369P2.12, DAP, TPD52L2, MFGE8, VGLL3, RP11-927P21.5, DAXX, TAX1BP3, NUCB2, TMEM79, ORMDL1, GOPC, ATF4, MYL12B, MCU, ZNF862, RP4-635E18.9,
PGRMC2, TMEM86B, CHD3, ZNF311, DYNLT3, MED10, BTN2A3P, SPRED2, AP3S1, CBX3P2, CCDC112, MEAF6, PLD2, RPL15, MARCHF10, PSMD5, PRSS53, PRRC1, AC006449.1, AC006449.2, SIRPA, C19orf44, RPS2P46, CLEC18C, COL3A1,
CDC16, AP2B1, MFAP2, NCBP2, QARS, GOLM1, C6orf136, ZNF300, YIPF3, RP11-326C3.16, BIVM, UBE2R2, RP13-104F24.1, SGCE, ARF4, CCDC80, TCEAL8, USP21, PTX3, C18orf54, EFEMP1, STAT6, ERICH6B, COLQ, C8orf58
